# AZ3246

Organism: Homo sapiens
Source: Probes & Drugs

Targets (4):
- LCK (LCK proto-oncogene, Src family tyrosine kinase): biochemical pActivity 5.65
- LCP2 (lymphocyte cytosolic protein 2): cellular pActivity 7.09
- MAP4K1 (mitogen-activated protein kinase kinase kinase kinase 1): inhibitor; biochemical pActivity 8.52; cellular pActivity 7.02
- MAP4K3 (mitogen-activated protein kinase kinase kinase kinase 3): biochemical pActivity 6.76; cellular pActivity 6.66
